Organism: Homo sapiens
Source: Enrichr library lncHUB lncRNA Co-Expression
Set type: genes whose expression correlates most with the named gene across public RNA-seq samples
Resource: https://amp.pharm.mssm.edu/lnchub/

Genes (100):
ADAM20, AGO3, ANKAR, ANKRD36, ANKRD36B, ANKRD44, ANKRD61, ARID1B, ARL17A, ARL17B, ATAD2B, ATXN3, BAZ2B, BIRC6, BTBD18, C11orf65, CDR1, DDHD1, DSPP, EBLN2, ETDC, FCAR, GCNT7, GDAP2, GPATCH2L,
GPR18, GPR52, HAPSTR1, HELB, HELZ, HMBOX1, HYCC2, INO80D, INTS6, KANSL1, KCNRG, KMT2C, LCOR, LRRC37A, MBD5, MEFV, MYSM1, N4BP2L2, NAIP, NFAT5, NKTR, NOTCH2NLA, NUTM2B, NUTM2G, OCLM,
OR13H1, OR1L6, OR2D2, OR52B6, PBOV1, PHC3, POU5F2, PRSS48, RBM15, RC3H1, REL, SHPRH, SLC60A2, SLFNL1, SMG1, SPATA31G1, SPDYE1, SPDYE16, SPDYE2, SPDYE21, SPDYE2B, SPDYE5, SPDYE6, SPIN2A, SUMO4,
TAS2R13, TAS2R19, TAS2R3, TAS2R30, TAS2R31, TAS2R4, TAS2R46, TAS2R50, TET2, TMPPE, TNRC6B, TSSK4, TYW5, UBN2, USF3, VPS13B, VPS13C, WDFY2, WDR27, ZNF460, ZNF782, ZNF808, ZNF81, ZNF852, ZNF891

Gene list: ITPRIP-AS1
